Organism: Caenorhabditis elegans
Source: Alliance of Genome Resources curated wild-type expression

Genes expressed here (4):
- efn-2 (Ephrin RBD domain-containing protein): (Nematoda Life Stage, in situ reporter) PMID:23979582
- egl-18 (Putative transcription factor egl-18): (Nematoda Life Stage, in situ reporter) PMID:11532911
- elt-6 (Transcription factor elt-6): (Nematoda Life Stage, in situ reporter) PMID:11532911
- hlh-1 (Myoblast determination protein 1 homolog): (Nematoda Life Stage, immunohistochemistry) PMID:2175254

Structure: MSappapp
Embryonic cell of pedigree MSappapp.
Identifier: WBbt:0006469
Parent terms: is a body wall muscle cell from MS lineage; is a embryonic cell; is a VML muscle
